# increased liver free fatty acids level

Organism: Mus musculus
Source: Mouse Genome Informatics, Mammalian Phenotype annotations of single-gene genotypes

elevated liver concentrations of the fatty acids which occur in plasma as a result of lipolysis in adipose tissue or when plasma triacyglycerols are taken into tissues

Genes whose perturbation gives this phenotype (7):
- Fads3 (fatty acid desaturase 3): Fads3<tm1a(KOMP)Wtsi>/Fads3<tm1a(KOMP)Wtsi> PMID:28838557
- Sidt2 (SID1 transmembrane family, member 2): Sidt2<tm1.1Hzha>/Sidt2<tm1.1Hzha> PMID:27233614
- Plin5 (perilipin 5): Plin5<tm1Tosu>/Plin5<tm1Tosu> PMID:22532565
- Adck2 (aarF domain containing kinase 2): Adck2<tm1(KOMP)Vlcg>/Adck2<+> PMID:31480808
- 3930402G23Rik (RIKEN cDNA 3930402G23 gene): 3930402G23Rik<em1.1Gonz>/3930402G23Rik<em1.1Gonz> PMID:35917881
- Kmt2b (lysine (K)-specific methyltransferase 2B): Kmt2b<Gena263>/Kmt2b<+> PMID:23826075
- Neu2 (neuraminidase 2): Neu2<em1Kyp>/Neu2<em1Kyp> PMID:35217678

Identifier: MP:0010359
Synonyms: increased hepatic free fatty acids level; increased liver free fatty acid level
Parent terms: is a abnormal liver morphology; is a increased fatty acids level; is a abnormal free fatty acids level
